Organism: Sus scrofa
Source: Gene Ontology annotations
Aspect: molecular function
Evidence codes: IBA biological aspect of ancestor; IDA direct assay; IEA electronic annotation; ISS sequence or structural similarity

Genes annotated directly (7):
- PGK1 (phosphoglycerate kinase 1): enables, IBA
- MYO6 (myosin VI): enables, IDA PMID:10519557
- PGK2 (phosphoglycerate kinase 2): enables, IBA
- ATP5F1A (ATP synthase F1 subunit alpha): enables, IBA
- PRKAG1 (protein kinase AMP-activated non-catalytic subunit gamma 1): enables, ISS
- MSH6 (mutS homolog 6): contributes to, IEA
- MSH2 (mutS homolog 2): contributes to, IEA

Genes annotated directly: enables, IEA (17):
COQ8A, LONP1, ABCG1, ABCD1, NME1, CHORDC1, GCLC, NME3, MYH9, ERN1, MYO9B, MYO18A, VCP, PPP5C, TAP1, ABCC8, APAF1

GO term: ADP binding
Binding to ADP, adenosine 5'-diphosphate.
Identifier: GO:0043531
Synonyms: adenosine 5'-diphosphate binding; adenosine diphosphate binding
Parent terms: is a adenyl ribonucleotide binding; is a anion binding
